DNAJB6-related  limb-girdle muscular dystrophy D1 ORPHA:34516
Homo sapiens, Enrichr library Orphanet Augmented 2021

Set type: genes associated with a disease
Resource: http://www.orphadata.org/

Genes (101):
- AKIRIN1 (akirin 1)
- AKIRIN2 (akirin 2)
- AP1S2 (adaptor related protein complex 1 subunit sigma 2)
- ARL8B (ARF like GTPase 8B)
- ATG5 (autophagy related 5)
- ATP6V1G1 (ATPase H+ transporting V1 subunit G1)
- AZIN1 (antizyme inhibitor 1)
- BLOC1S2 (biogenesis of lysosomal organelles complex 1 subunit 2)
- BPGM (bisphosphoglycerate mutase)
- C1D (C1D nuclear receptor corepressor)
- C1orf52 (chromosome 1 open reading frame 52)
- CACYBP (calcyclin binding protein)
- CAPZA2 (capping actin protein of muscle Z-line subunit alpha 2)
- CASP3 (caspase 3)
- CDC26 (cell division cycle 26)
- CDC42 (cell division cycle 42)
- CDKN2AIP (CDKN2A interacting protein)
- CEP20 (centrosomal protein 20)
- CGRRF1 (cell growth regulator with ring finger domain 1)
- CHRNB1 (cholinergic receptor nicotinic beta 1 subunit)
- CIDECP1 (CIDEC pseudogene 1)
- COQ10B (coenzyme Q10B)
- CREM (cAMP responsive element modulator)
- CXCL3 (C-X-C motif chemokine ligand 3)
- CYCS (cytochrome c, somatic)
- DNAJA1 (DnaJ heat shock protein family (Hsp40) member A1)
- DNAJB6 (DnaJ heat shock protein family (Hsp40) member B6)
- DPH3 (diphthamide biosynthesis 3)
- EIF1B (eukaryotic translation initiation factor 1B)
- EIF5 (eukaryotic translation initiation factor 5)
- FASTKD5 (FASTK mitochondrial RNA regulator 5)
- GOLGA7 (golgin A7)
- GOLT1B (golgi transport 1B)
- GTF2A2 (general transcription factor IIA subunit 2)
- H3-3B (H3.3 histone B)
- HTR7 (5-hydroxytryptamine receptor 7)
- IFRD1 (interferon related developmental regulator 1)
- ISCA1 (iron-sulfur cluster assembly 1)
- LAMTOR3 (late endosomal/lysosomal adaptor, MAPK and MTOR activator 3)
- LDAF1 (lipid droplet assembly factor 1)
- LLPH (LLP homolog, long-term synaptic facilitation factor)
- LRP12 (LDL receptor related protein 12)
- LSM1 (LSM1 homolog, mRNA degradation associated)
- MAP1LC3B (microtubule associated protein 1 light chain 3 beta)
- MAPRE1 (microtubule associated protein RP/EB family member 1)
- MOB4 (MOB family member 4, phocein)
- MSANTD3 (Myb/SANT DNA binding domain containing 3)
- MZT1 (mitotic spindle organizing protein 1)
- NBDY (negative regulator of P-body association)
- OSER1 (oxidative stress responsive serine rich 1)
- PAIP2 (poly(A) binding protein interacting protein 2)
- PCNP (PEST proteolytic signal containing nuclear protein)
- PFDN1 (prefoldin subunit 1)
- PLEKHB2 (pleckstrin homology domain containing B2)
- PMAIP1 (phorbol-12-myristate-13-acetate-induced protein 1)
- PPBPP2 (pro-platelet basic protein pseudogene 2)
- PPP1R15A (protein phosphatase 1 regulatory subunit 15A)
- PPP2CA (protein phosphatase 2 catalytic subunit alpha)
- PPP6C (protein phosphatase 6 catalytic subunit)
- PSMC6 (proteasome 26S subunit, ATPase 6)
- PSMD6 (proteasome 26S subunit, non-ATPase 6)
- PSMD7 (proteasome 26S subunit, non-ATPase 7)
- RAB5A (RAB5A, member RAS oncogene family)
- RABGEF1 (RAB guanine nucleotide exchange factor 1)
- RALA (RAS like proto-oncogene A)
- RAMAC (RNA guanine-7 methyltransferase activating subunit)
- RAP1B (RAP1B, member of RAS oncogene family)
- RBM7 (RNA binding motif protein 7)
- RBX1 (ring-box 1)
- RCHY1 (ring finger and CHY zinc finger domain containing 1)
- RHEB (Ras homolog, mTORC1 binding)
- RIT1 (Ras like without CAAX 1)
- SELENOK (selenoprotein K)
- SKP1 (S-phase kinase associated protein 1)
- SNAPC1 (small nuclear RNA activating complex polypeptide 1)
- SNW1 (SNW domain containing 1)
- SRP19 (signal recognition particle 19)
- STMP1 (short transmembrane mitochondrial protein 1)
- SUMO1 (small ubiquitin like modifier 1)
- SVBP (small vasohibin binding protein)
- TBPL1 (TATA-box binding protein like 1)
- TIMM22 (translocase of inner mitochondrial membrane 22)
- TM2D2 (TM2 domain containing 2)
- TMEM50A (transmembrane protein 50A)
- TMEM70 (transmembrane protein 70)
- TPRKB (TP53RK binding protein)
- TRAPPC2B (trafficking protein particle complex subunit 2B)
- UBE2A (ubiquitin conjugating enzyme E2 A)
- UBE2B (ubiquitin conjugating enzyme E2 B)
- UBE2N (ubiquitin conjugating enzyme E2 N)
- UBXN2A (UBX domain protein 2A)
- UPP1 (uridine phosphorylase 1)
- UXS1 (UDP-glucuronate decarboxylase 1)
- VAPA (VAMP associated protein A)
- VPS26A (VPS26 retromer complex component A)
- YPEL5 (yippee like 5)
- YTHDF2 (YTH N6-methyladenosine RNA binding protein F2)
- YWHAZ (tyrosine 3-monooxygenase/tryptophan 5-monooxygenase activation protein zeta)
- ZCCHC10 (zinc finger CCHC-type containing 10)
- ZFAND6 (zinc finger AN1-type containing 6)
- ZNF271P (zinc finger protein 271, pseudogene)
